PLPP1
Homo sapiens, miEAA, miRTarBase mature

microRNAs (3):
hsa-miR-21-5p hsa-miR-26b-5p hsa-miR-9-5p
